# LINC02020

Organism: Homo sapiens
Source: Enrichr library lncHUB lncRNA Co-Expression
Set type: genes whose expression correlates most with the named gene across public RNA-seq samples
Resource: https://amp.pharm.mssm.edu/lnchub/

Genes (100):
OR11A1, KXD1, ZNF529, MED26, IQCF2, MMP17, USP17L19, NPR1, YJU2B, RADIL, USP17L22, PHACTR1, LRCH2, OR1S2, SLC44A2, SIX3, USP17L20, DCAF15, OR6K6, USP17L25, OR8B12, USP17L29, USP17L27, RBM38, ISYNA1,
NXF2B, OR4D2, CHCHD3, MTRNR2L3, DCDC2C, KDM4D, SCNN1D, NXF5, POLM, RPS28, EYA4, USE1, PAX4, COL11A2, KAZN, USP17L21, DDA1, DRC11L, CALR3, WNT10A, ZFP92, SIN3B, OR8U3, CA14, IFNA4,
USP17L26, CHERP, USP17L5, PAX3, ZNF414, WIZ, USP17L23, PHOSPHO1, DNAJC13, OR5W2, PHACTR4, IMPG2, FIGN, IQCN, ROBO3, BRD4, IFITM3, BORCS8, FAM236D, PKN1, KLHL14, DGKG, INTS15, BABAM1, PNOC,
OR13C8, MINAR1, CCDC179, SNHG32, NXF2, USP17L18, SLC9C2, ZSWIM4, FAM236C, SLC25A38, GPNMB, PRAF2, AJAP1, RHEX, USP17L13, FZD9, OR5V1, USP17L28, OR10C1, OR1S1, SOX12, CYTH3, FGF18, KCNK15, ZNF257
